# Keratinocyte vacuolization

Organism: Homo sapiens
Source: Human Phenotype Ontology gene annotations

Increased number of vacuoles (membrane-bound organelles that areempty of cytoplasm, lined with a membrane, and filled with fluid) in keratinocytes.

Genes with this phenotype in their diseases (1):
- KRT10 (keratin 10): epidermolytic hyperkeratosis 2B, autosomal recessive (OMIM:620707, 2/2)

Identifier: HP:0034703
Synonyms: Keratinocyte vacuolation; Vacuolated keratinocytes
Parent terms: is a Abnormal keratinocyte morphology
